Pathway: Methyclothiazide Action Pathway
Species: Homo sapiens
Database: PathWhiz, Enrichment Map gene sets
Identifier: PW000327

Genes (31):
SLC12A6, ATP1B2, SLC22A6, SLC3A1, SLC38A4, SLC7A9, CLCNKA, SCNN1B, SLC3A2, SCNN1G, ATP1B1, SCNN1A, ATP1A3, SLC12A3, SLC6A20, FXYD2, SLC1A1, ATP1B4, SLC7A8, SLC7A5, ATP1B3, ATP1A2, SLC7A6, SLC12A1, ATP1A4,
SLC14A2, NR3C2, SCNN1D, SLC7A7, SLC22A2, ATP1A1
